Organism: Gallus gallus
Source: Gene Ontology annotations
Aspect: biological process
Evidence codes: IBA biological aspect of ancestor; IEA electronic annotation

Genes annotated directly (1):
- SUPT5H (SPT5 homolog, DSIF elongation factor subunit): involved in, IEA

Genes annotated directly: involved in, IBA (4):
A0A8V0YCN8 AFF4 AFF3 POLR3B

Further genes annotated to more specific terms (47):
TCEB3, CDK9, PCID2, POLR2I, RTF1, POLR1D, ELOF1, RAD54L2, TCEA2, SETD2, EAF1, SSRP1, POLR2F, IWS1, GTF2F2, POLR1A, LEO1, A0A8V0ZKV7, ENY2, POLR2C, CDC73, TCEANC, ELL2, POLR2L, SUPT6H,
TCEA3, POLR2E, SUPT4H1, SART3, ELL, ADRM1, EAF2, GLYR1, TCEA1, TCEANC2, POLR1B, LOC421892, PAF1, WDR61, POLR1C, HIRA, POLR1E, CTR9, ELOB, BRD3, TWISTNB, BRD2

GO term: DNA-templated transcription elongation
The extension of an RNA molecule after transcription initiation and promoter clearance at a DNA-dependent RNA polymerase promoter by the addition of ribonucleotides catalyzed by an RNA polymerase.
Identifier: GO:0006354
Synonyms: DNA-dependent transcription, elongation; DNA-templated transcription, elongation; transcription elongation, DNA-dependent; transcriptional elongation, DNA-dependent
Parent terms: is a RNA biosynthetic process; part of DNA-templated transcription
Child terms with annotated genes: maintenance of transcriptional fidelity during transcription elongation (1); transcription elongation by RNA polymerase I (9); transcription elongation by RNA polymerase II (42)
